# Postoperative Hemorrhage

Organism: Homo sapiens
Source: Harmonizome dataset HuGE Navigator Gene-Phenotype Associations
Set type: phenotype
Association: gene-phenotype associations by automated GWAS curation
Measurement: genetic association by text-mining

Genes (12):
- IL1RN (interleukin 1 receptor antagonist)
- IL1B (interleukin 1 beta)
- IL6 (interleukin 6)
- SELE (selectin E)
- SERPINE1 (serpin family E member 1)
- ICAM1 (intercellular adhesion molecule 1)
- SELP (selectin P)
- NFKB1 (nuclear factor kappa B subunit 1)
- TNF (tumor necrosis factor)
- ITGB3 (integrin subunit beta 3)
- F5 (coagulation factor V)
- CYP2C19 (cytochrome P450 family 2 subfamily C member 19)
